response to vitamin B6
Mus musculus, Gene Ontology annotations

Any process that results in a change in state or activity of a cell or an organism (in terms of movement, secretion, enzyme production, gene expression, etc.) as a result of a vitamin B6 stimulus. Vitamin B6 encompasses pyridoxal, pyridoxamine and pyridoxine and the active form, pyridoxal phosphate.

Identifier: GO:0034516
Parent terms: is a response to vitamin; is a response to nitrogen compound; is a response to oxygen-containing compound
Aspect: biological process
Evidence codes: IEA electronic annotation; IGI genetic interaction; IMP mutant phenotype; ISO sequence orthology

Genes annotated directly (3):
- Alpl (alkaline phosphatase, liver/bone/kidney): involved in, IGI with Enpp1 PMID:12082181; IMP PMID:12082181
- Kynu (kynureninase): involved in, IEA; ISO
- Enpp1 (ectonucleotide pyrophosphatase/phosphodiesterase 1): involved in, IGI with Alpl PMID:12082181
